Organism: Homo sapiens
Source: ChEA3 tissue library, all tissues
Content: genes co-expressed with the factor in samples of this tissue

Co-expressed genes (300):
ZNF859P, RP11-75A9.3, RP11-456N14.6, TSGA13, SLC30A8, G6PC2, KL, ZNF781, OVCH1, RP11-133L14.2, CTD-2623N2.3, RP11-383G10.1, RP11-420A21.1, RP11-90O23.1, GS1-124K5.7, ASCL4, ZNF490, OTUD7B, HTR4, SNAPC5P1, FOXA2, ERO1B, ZNF37CP, RP11-700F16.2, SLC16A12,
SCG5, FGD6, HERC2P7, RP11-252A24.8, SCGN, RIN2, CLPSL2, RPL21P13, RPL21P122, PBOV1, ZFP30, CTC-360J11.4, CHGB, TM4SF4, RAD1P1, CIPC, NDUFA5, CYSTM1, CPE, TTR, OR7D2, ANGPTL5, SCG3, PSMD12, CNTN4,
ABCA5, HTN3, PHTF2, SLC9D1, GCG, RAB3B, ABCC8, QPCT, KCNJ14, MTATP8P2, AGBL4, PEMT, NAA20, NKAP, AC060834.2, TMED4, FXYD6-FXYD2, RP11-680E19.1, FAM185BP, RP11-453N18.1, ELL2, PHB1P15, PCSK2, FKBP9, PCSK1,
RPS3AP54, POTEC, ERLN, SSR4, SAR1B, ZNF425, KCNJ8, SLC22A2, C19orf67, TNFRSF11B, RP11-286N22.8, NEUROD1, CYP2U1, ITGAD, SPATA2P1, GLT8D2, CFC1, TMEM176B, ANKRD18A, FXYD2, NBEAL1, PTPN14, SUCLG2P4, INS, SCGB2A1,
PLCZ1, PDX1, NR1I3, TMED6, ENPP2, TTLL13, FAM174B, RP3-354N19.3, HEPACAM2, ARFGEF3, PAPSS2, PPM1A, CFC1B, FMN2, AGBL1, TMEM182, ACVR1C, SAMD5, ZDHHC2, HS6ST3, OSR2, PHKG1, RP11-278L15.6, KCNK16, HPSE,
ZNF829, MLH3, AC016582.2, MKX, MBOAT4, PTPN20, GDF5-AS1, CFAP77, RP11-700P18.1, CFL2, RP11-115M14.1, EIF1AD, NKX2-2, PTPN3, OR4C2P, CYP2AC1P, RP11-180I4.1, SUMO4, HTRA4, SLC38A4, RWDD2B, ELAPOR1, MON2, CADPS, RP5-1198O20.5,
C2CD4B, SLC7A8, RFX6, SEC22B, ACTR3C, PTPRN, TSPYL1, FAM76A, GLRA1, RAB22A, SLC12A1, CSNK1A1, SRD5A1, WHAMMP3, FOXL2NB, PSG5, DPF3, CSTL1, HADH, RP13-228J13.6, STX2, KCNMB2, MAFA, MAN1A1, RGS4,
NOS1, USP53, SYAP1, GPX3, OR2B2, ALPK3, MRLN, PRXL2C, AMER3, AACS, PDCD6IPP2, ARHGAP1, POU3F4, ISL1, RP11-749H20.3, AQP2, RP11-515E23.1, RP11-578F21.3, UMOD, RASA4B, RP11-15E18.5, GCNT4, OR2B6, BBS2, LNP1,
PAM, TTC8, PTEN, SLC35F4, ZNF736, C12orf75, ASB4, CRYBA2, TWIST2, GLIPR1L2, PTGR2, SHISAL2B, MOB1B, WNT5A, UBE2D4, FAP, C2CD4A, SSTR1, DYNLT3, AP002962.1, C3orf85, MAP3K15, PLA2G4C, CASR, EPS15P1,
FNIP1, RP11-460G11.2, KCNV1, USP9YP4, TMC2, DENND2C, LMCD1, MLIP, DNAJC24, ZNF37BP, SMIM31, KCNJ1, TEX35, EGF, ZKSCAN3, SEC31A, TMEM61, PNMA6B, ZNF252P, FAM153CP, TMEM59, ASPA, CTXND1, CDC42BPA, SLC29A4,
SCG2, EGR4, SLC7A2, MR1, RP11-312B8.2, LRRC2, RTBDN, AP006285.1, AP006285.2, RP11-307A17.2, REEP3, TUSC3, CBX6, RAB11A, KLHL30, RNASEK, SPATA6L, PKD1L2, RP11-153M7.3, GAD2, PRKN, SOCS5, PALS2, CTD-2006C1.10, SYPL2,
ACTG1P3, CACNA2D1, COA3, ANKRD36BP2, CCDC122, C15orf61, CRYBB2P1, CTD-2547L16.3, SYNGR4, TMEM213, MTCO3P12, TNRC18P2, ALDH1A1, CROT, FFAR4, TPI1P3, SLC36A2, ANO5, TOGARAM2, FNDC3A, CEP126, RRAGD, TTC22, RP11-176H8.1, ADAM33

Transcription factor: SIM1 (SIM bHLH transcription factor 1)
